Organism: Homo sapiens
Source: miEAA, miRPathDB GO Molecular function mature

microRNAs (7):
hsa-miR-628-3p, hsa-miR-223-3p, hsa-miR-543, hsa-miR-199a-5p, hsa-miR-138-5p, hsa-miR-145-5p, hsa-miR-133b

microRNA set: bHLH transcription factor binding
